fructose transmembrane transporter activity (GO:0005353)
Saccharomyces cerevisiae, YeastEnrichr library GO Molecular Function 2018

Set type: genes annotated to a Gene Ontology molecular function

Genes (15):
- HXT13 (hexose transporter HXT13)
- HXT8 (hexose transporter HXT8)
- HXT2 (hexose transporter HXT2)
- HXT7 (hexose transporter HXT7)
- HXT5 (hexose transporter HXT5)
- HXT10 (hexose transporter HXT10)
- HXT11 (hexose transporter HXT11)
- HXT16 (hexose transporter HXT16)
- HXT17 (hexose transporter HXT17)
- HXT6 (hexose transporter HXT6)
- HXT9 (hexose transporter HXT9)
- HXT3 (hexose transporter HXT3)
- HXT15 (hexose transporter HXT15)
- HXT1 (hexose transporter HXT1)
- HXT4 (hexose transporter HXT4)
